# hydrolase activity

Organism: Homo sapiens
Source: Harmonizome dataset GO Molecular Function Annotations 2015
Set type: molecular function

Catalysis of the hydrolysis of various bonds, e.g. C-O, C-N, C-C, phosphoric anhydride bonds, etc. Hydrolase is the systematic name for any enzyme of EC class 3. (Gene Ontology, GO_0016787)

Genes (2331):
PPIP5K2, NT5C3B, AOAH, GGT7, PGA4, PHOSPHO2, ERMP1, ACOT13, RAB30, PNPLA1, MBD4, PDE1C, TSN, RAG1, CAPN1, ABHD17B, ADGB, REM2, TPSD1, TOP1MT, CTSL, VARS1, MAN1A2, ADAM7, PIGK,
ADAM8, MANEA, RFC4, ABCA2, USP9X, DNA2, MYH13, EFL1, TDRD9, USP17L1, AMY2B, CAT, SLX4, PPM1J, RAB33A, DNAH8, ADAMTS8, MMP16, EXD1, HDAC9, PDIA3, EEF2, CFLAR, PNPLA6, LGMN,
PTP4A3, DNAH14, CDADC1, KLK12, KIF2C, NUDT19, MME, PREP, EXOSC5, RBP3, GPN3, ATP6AP2, ABHD16B, PTER, RBBP4, PSMB5, TUFM, GNPDA1, BPTF, MCM8, CAPN7, CCT8, DCPS, REXO1, PNPT1,
ZC3H12A, GPAA1, ADAMDEC1, DDX43, ERN1, DNAL4, HYAL3, NBN, LYPLAL1, TIGAR, C1S, OARD1, HYAL2, DBR1, CPA4, APOBEC1, AHCYL2, MAN1A1, OTOG, GNAT2, PPM1D, XRCC2, APEH, CAPN12, TSNAX,
MTMR14, NTPCR, ACY3, EIF3F, TMEM59, TOP2A, LIPE, UFSP1, ILKAP, GTPBP2, PPA1, AMDHD1, MTREX, DDI2, KLC2, RPS3, RASD2, ABCF1, MYO3A, LYPLA2, CES3, BLMH, CHRM3, VNN1, ATP6V1C2,
AHCY, HPN, CHD2, RHOG, GPLD1, CHD9, LRRK2, OCRL, PLCXD2, ARSH, VCP, LPIN2, CHID1, ARL4C, DDX17, CHRM5, CTRB2, PRSS8, ECEL1, SMARCA4, MEP1B, PPM1G, ATP9B, DDX60L, TATDN2,
ATP11A, NUDT8, MTIF2, NAGPA, AADACL3, CAPN5, KIF20B, HDAC10, ESD, PTPA, PLPP3, PMPCA, DDX42, USPL1, F2, KLC1, CTSZ, KIF4A, GLB1, EIF5B, CPB2, SMC1A, MTMR12, DUSP7, GZMB,
LYZL2, BRMS1, CNOT8, PITRM1, ERAP2, MOV10L1, MST1L, RAB42, LPIN3, KLK6, ACYP2, CTRL, RAN, CHI3L2, GNAO1, CDC25B, GNG10, CD46, RAB37, PROZ, GBP3, RAB32, TMPRSS11F, MYH10, TP53RK,
MYO5C, EP400, RAB41, DNASE1L3, PSMC4, NT5E, RAD51B, ENPP1, RFC5, ACOT2, GNG8, XRCC6, IGHMBP2, ARSJ, CHD3, DNAH7, GALNS, KEL, HDAC2, ALPL, PPP1R8, ACOT7, ATG4C, DYNC1H1, NUDT14,
NUDT3, ATP6AP1L, LIPH, CDC42, RPP40, PADI1, LIPC, ADA2, CAPN10, CDA, RAD54B, ATP6V1B2, HARBI1, DYNLL2, MAN2B2, USP17L19, RAB9A, VWA8, DHX36, ATP1B1, ATAD2B, CHMP1A, PRTN3, ATP6V0A1, TSEN34,
NME1, MYO1E, TDP1, ABCB10, ATL2, PPP1R3B, PTPN20, GNB5, OLAH, ASPRV1, PRSS57, HDAC4, PDE6G, USP17L5, AEBP1, ADAMTS7, YDJC, NTAQ1, HSPA5, ZC3H12D, PTPN2, MTMR1, FUCA1, CDC25C, RAB27A,
ARL2, ALOX15, ARF6, SCRN3, NTAN1, CNOT6L, PTPRB, CTDSP2, RHOF, ATP6V1B1, ABCA4, CILP2, ERI3, EDNRA, CMBL, KIF19, EXO1, REN, TG, ART5, RCL1, ADAM11, RERG, PRDX6, IDS,
DUSP21, ABHD8, PAFAH1B2, ARSG, PGA5, HDAC11, USP11, MTMR8, MRAS, GBA1, CNOT2, CTSG, PLA2G12A, KLK14, MGME1, MAN1C1, EXOSC9, PSMB11, PDE9A, MPPED2, ADARB2, GNB1, ATG4B, THSD4, HINT3,
PM20D2, RAD51C, RUVBL2, ABCB1, ATP23, PTPRE, PTPRC, ACY1, UQCRC2, CHD1, RNASE4, MCM5, F10, MYL6B, ADAM17, MUTYH, PCSK5, PLAAT3, GNAQ, RPP25, RPE65, ADAM33, DIRAS3, DHX32, LIPG,
PGPEP1, NLGN2, PGGHG, ABCA3, USP43, PGPEP1L, CHD6, CTSK, ARSD, UCHL1, TUBG2, PLCL2, PLA2G7, ECE1, GEM, MGAM, TINAG, DPH7, IRGM, ARHGDIB, DHX37, POLQ, DPYSL4, ADAD2, DCP1A,
SLC25A42, ADAT3, ADAMTS13, USP5, TMPRSS5, DDX53, ATP6V0A4, ACP2, ERCC4, PLCH2, SENP6, NANP, ATP6V1G3, ABCD1, DUSP10, RASL10A, LYZL4, PLPPR2, CDC14B, ATP6V0A2, ENDOD1, SCRN1, PTPRK, MUS81, USP28,
OTULIN, CFD, SULF2, VNN2, DHH, ATP2A1, RAB29, RAB8B, TMPRSS4, MMP28, CNOT7, PLPPR4, SEC11C, PLA2G2F, BPNT1, FBP2, USP9Y, NT5DC2, PSMC3, ADAM29, ACER1, EXOSC8, ADAMTS16, MAN2C1, INO80,
ATP12A, CASP10, NAAA, TRPM2, N4BP2, EXOSC1, ABCG8, DNASE2B, ATP5MG, LSG1, DIS3L, MTHFD1, OTUB1, CASP4, ACOT6, EPHX3, INPP5D, SHPRH, ERI1, PRSS27, PM20D1, PTRH1, MBTPS1, GUSB, ERCC6L2,
ANPEP, GNL1, RAB25, ALLC, SPO11, PCNA, DCP2, TASP1, TUBD1, CTDSPL2, NDST1, NOTUM, EEF1A1, PDE12, PTPN6, ABCA13, PDE6B, REXO2, ATP8B4, METAP1, HDAC3, AARS1, SIRT4, MYO9A, KLK5,
ABCC9, GDPD1, IAH1, CLPX, DDX20, PNPLA5, CRMP1, CHRM1, TUBB6, ASTL, DNAJC27, CPXM2, CELA2B, MANBA, CAPN8, MEP1A, CAPN11, ATP5PD, FOLH1, MYO9B, MMP14, THEM5, ADAMTS12, PLA2G2E, KIF6,
ADAM12, NAGA, TREH, PGLYRP2, HACD2, EDEM1, BRCC3, TRABD2A, RAB15, GNB2, GGT1, DNAH3, MYRF, PLA2G4C, MCM6, INPP5B, PHPT1, DDX54, MYH15, NUDT17, RELN, PLCB2, CHD7, AGBL3, PLCG2,
TMPRSS6, CASP3, CASP5, DUSP28, SETX, DDAH1, PPT2, TRIM23, LARS1, BPGM, GLS2, AOPEP, ZBP1, CPM, KLK13, DUSP16, USP47, RPP30, PNLIPRP2, FAHD2A, GBP5, PLG, ACP4, F8, XRCC3,
DNPH1, USP6, ERCC6L, IMPA2, ATP4A, ABHD4, MPPE1, MYH2, DDX49, CD44, LIPI, ABCC10, KIF14, CCKBR, RAB27B, PNLIP, ABCE1, RALB, SSH1, VARS2, PTPRU, TUBB2B, NRDC, DDX5, PPP2CA,
PRSS33, KIF5C, KIF13B, MYO1B, ESPL1, DPEP2, RAB39A, RRAS, NUDT5, CA1, GNPAT, PELO, DDX60, FOLH1B, ANXA1, ATG4D, EIF4A3, ATP8A1, GATM, STAMBP, KLK4, C1R, MTM1, NLGN1, DUSP1,
PLPP4, MMP21, GTPBP1, DYNLT2, ACER2, PIP4P2, DYNC2LI1, SMPDL3B, PDE4C, PLCXD3, TDP2, PSPH, ZRANB3, DUSP4, GNG11, PTPRS, DNAH1, MPND, KIF21A, KIF1A, TUBB, ATG4A, EXO5, SPCS2, DNAJC6,
DHX38, FAM76B, PDE8A, ABCC5, CA2, DDI1, ACER3, PRSS45P, DAGLA, ALKBH1, TPSG1, RAB7A, KL, CNP, GLA, FAN1, OLA1, ACE, RHEB, INPPL1, NRIP3, HBS1L, DDX28, GBA3, ADAMTS19,
ATP11C, DYNLT1, MMEL1, DDX46, TRANK1, DESI1, ARF1, PLCH1, USP30, DPP6, MMP26, PTPN12, SRP54, USP27X, LYZL1, MYH3, PPT1, RAD50, CES5A, EXOSC10, CASR, RHOT1, PDCD6, ATP8B3, MMP19,
USP17L11, USP24, RAB40C, CTSS, CTSE, ERAP1, GDA, DDX3X, USP17L22, PDE3A, EXOSC6, RHBDF1, CENPE, ST14, CAMK2G, NPEPL1, THOP1, PLCD1, ALG13, NUDT10, TUBA1B, PPP1CB, PLPP7, SIAE, DUSP15,
NAALAD2, RAB2A, PGLYRP4, AFMID, GTPBP10, SI, DPEP1, RIDA, DNM1L, PGC, DTD1, PNPLA2, ADAT2, HELQ, CTRC, KIF24, PLA2G4E, UPF1, OTUD1, NSF, WRN, ALPP, ABHD14A, PFKFB3, PHKA2,
ATP13A2, USP39, RAD51D, CNOT1, UFD1, DDX51, ADORA1, CELA3A, DPEP3, MYH11, RAB5A, PARL, LNPEP, RNASE2, NUDT22, ERI2, PSMD6, SMPD1, PTPN1, WRNIP1, PRSS55, PIGS, EIF5, OC90, GTF2H4,
ATP13A3, PCSK4, RRAGA, GNAS, DDHD1, SEC11A, TMPRSS3, HDAC1, TNIP1, PIP, TOP1, RAB18, TOP2B, ABHD12, TINAGL1, ABCG4, GDPGP1, ISG20, USP22, CMA1, RAB20, PUDP, OTUD5, PGP, PPP2R1A,
BMP1, RAB3A, PFKFB4, MSH4, CDC14A, PPM1A, GUF1, ENTPD2, PSMA5, CD101, RAB33B, MMP24, CANT1, SENP8, CTSW, GNL2, RBBP8, CCNH, HLTF, NT5DC1, SENP2, IMPA1, DYNC1I1, USP15, PGAM5,
APPBP2, ABHD17C, APOBEC3C, DNAH2, ATP2A2, ACSBG2, AMPD2, ADAM10, ADAMTS15, APH1A, NUDT2, ABHD13, PCYOX1, PRSS56, PCSK1, CHIA, ARF3, DFFB, HYAL1, NADSYN1, PRSS46P, PDP1, RNASEL, GNS, GM2A,
FAHD2B, CPPED1, GAA, PLA2G10, ANG, PXYLP1, RHBDL2, REXO4, NUDT6, PSMA1, INPP5E, FXYD2, MMP23B, ABCA5, ACP1, SSH2, RNF213, SFRP1, INPP5F, CLCA2, ADAMTSL2, DNAH11, SPG7, GDPD5, AK6,
ABCB8, TUBB4B, GBA2, ADAMTSL5, PDF, RNPEPL1, LCK, HEXB, DUSP8, F2RL2, NAALADL1, DDX18, DPYSL3, MAN2A2, KIF4B, TNS2, DNM3, GET3, NAGLU, HSPA8, GBP1, USP31, RAB4B, PTPRR, GGH,
PTPN13, KATNAL1, PDE6H, TSEN15, PAPLN, APOBEC4, ATXN3, G6PC2, RAB26, RAB38, SCRN2, CEMIP, RHBDD3, ABHD16A, PPTC7, OGA, MEIOB, USP2, CORIN, ACP3, DHX33, DHX29, IARS1, ADSS1, CTSC,
MTMR3, SSU72, TSEN2, HMOX1, APMAP, AMPD1, GTF2H3, GBP7, ACR, CTDP1, KIF16B, DYNC2H1, USP44, EYA1, AGBL1, SIRT7, DDX6, TAP2, CTDNEP1, DSCC1, PADI3, MAN1B1, ADAMTSL3, ABCC4, PRSS21,
GNB3, XRN2, RAB35, EPHX2, USP4, C2, ABHD10, FURIN, NT5M, DNM1, DDX39A, CD38, ATP5PF, PTPMT1, CHI3L1, CAPN14, USP13, ZC3H12C, DNASE1, PSMD14, XPNPEP3, SMPD2, PRSS38, DNAI2, SMPD3,
DUSP12, NT5C1A, PSEN1, ADPRH, OTUD7A, MCM7, MMP9, PLD2, CNOT6, EXOSC4, NUDT11, RABL2B, USP12, DGCR8, GPN2, KLC3, MYO7B, PPIP5K1, PTPRO, PHKA1, TUBA1A, ABCA9, MX1, AHCYL1, CARNS1,
KIF13A, RHOBTB3, RHBDF2, NCEH1, ABHD14B, TREX2, NOA1, ADPRS, GFM2, IARS2, DYNLRB2, IFT27, GNAL, PLPP5, USP51, NTHL1, CDC45, RAB21, LMLN, PPM1M, DNAH10, SPCS3, LIPK, CPVL, DNALI1,
ACIN1, CPQ, POP5, ATP5F1D, ARL3, MMP3, DDX31, PLPPR3, KIF27, ABCD4, DMC1, PTPN22, DPP10, ATP6V1E2, DPP9, ATL3, TLL2, TUBB1, USP26, NUDT18, RAB40A, NDST2, F11, RRAD, MYORG,
PSMB1, SENP1, RND2, ATL1, UBASH3B, USP46, PDE4B, PPP1R3C, DUSP13B, MYO18A, ENTPD7, RECQL5, GOLT1A, HSPD1, OTUD7B, PGAM2, PTEN, KIF15, ABCA10, MMP11, GPN1, ERCC3, KLK11, MCM4, DCD,
SMARCAL1, RHOA, MYO5A, USB1, MAP1S, RAP1B, ATP6V1A, ELANE, PNLIPRP3, LIPN, BPNT2, ACOT11, TMPRSS15, DHX8, RECQL, CTDSPL, PAN3, RAB1B, DYNLT3, MLH3, ENTPD8, XPNPEP2, PRSS41, RNASE3, CILP,
RHOD, ELAC1, PLCD3, ADAT1, GNAI1, ATP5PB, DDX4, SENP7, MTG1, RAB3C, KLKB1, TMPRSS11B, PSMB10, YME1L1, CPB1, CHKA, NPEPPS, ATP5ME, CPA6, KIF3B, IRGC, CLU, MTMR4, RPAP2, TUBA1C,
ATP13A4, NUDT12, PTPRZ1, KATNA1, EYA3, LACTB, PLA2G1B, HTRA2, NLN, SIRT3, PPP1CA, USP53, GNE, ABCA12, MYL3, ADPRM, ATP8B1, LONRF2, DHX40, PGAP3, AMPD3, PHOSPHO1, SENP3, PDE11A, MYO1G,
PTPRT, PRSS58, CPS1, FAAH2, ADAM15, VCPIP1, ATP4B, OTUD6A, MOGS, RAP1A, SMG6, ABCB5, ARL4D, RNASE1, ENPP5, HDAC8, RAB23, NDST3, LIPJ, PDE7B, RNGTT, SYNJ2, RHOQ, GDPD2, MMP8,
USP17L20, RNASE8, PCSK6, FANCM, ATP6V0D1, AGL, DDX23, ENPEP, RNASEH2B, IHH, PTPRF, ENPP7, BLM, TMPRSS11D, ATP1B2, ADAMTS17, GTPBP3, PREPL, YOD1, TMEM86B, DUSP23, MMP10, DNHD1, MYH8, DCTD,
PTPN21, USP48, MRPL44, TATDN1, GDPD3, TTF2, C1RL, ATP13A1, UFSP2, CTSD, GNPDA2, DCLRE1B, PLA2G5, UNC5CL, FIGN, LPIN1, IDI2, ERCC5, USP38, RAD51, ALKBH3, NAPSA, FAP, GTF2F2, AADAC,
ERCC2, ENPP4, TCIRG1, EIF2S3, NT5C2, ERCC6, ATP5F1A, SNRNP200, ATP7B, ATP6V1C1, RALBP1, DDX52, NOCT, PSMB4, PRUNE1, NT5DC3, SSH3, ZRANB1, RNASEH1, PDE4A, ABCC2, ISG20L2, GANC, ATP6V1E1, NRIP2,
GNGT2, DPP8, HPSE, CES2, USP18, ASTE1, NIF3L1, PAPPA2, RTEL1, CLCA1, UPB1, MNAT1, PRSS42P, ENTPD5, HYAL4, AGBL4, ASAH2, GNAT3, VNN3P, PHLPP1, ABHD15, DCTN2, PRSS48, SIRT6, BAAT,
USP17L18, NEU3, CES1, GNL3, DLG1, ATP2C2, MYO15A, RAB6B, USP10, ARSB, PIGT, MYH9, CGN, EXOSC7, PLD6, BCHE, F12, FUCA2, ACE2, PRSS22, TWNK, ADAM9, DUT, ABHD12B, ACOT9,
KY, NEIL3, MYO18B, AMDHD2, DDX59, ACP7, PLA2G2A, MANEAL, RHBDL3, USP40, DPP3, RAB31, PTPRN2, POP1, DUSP29, KLK10, DNAH12, EYA2, PDP2, USP17L4, MBLAC2, MYO3B, JOSD1, MDN1, PSMA2,
USP25, HPSE2, ARF5, CNDP2, ATP2B3, RAP2A, G6PC1, DDX3Y, MYH1, ELAC2, USP34, EDEM2, PLCXD1, LACTB2, DNASE2, SMUG1, RAB11A, DNASE1L2, ABCD2, MYO6, ATP2B1, ABCC11, CPN1, INPP4A, TPTE2,
KIF20A, TUBG1, KIF1B, LCTL, ABHD6, PRSS12, RASEF, ABHD3, PPP3CC, SAR1B, MYO19, PLA2G15, ARSK, YTHDC2, MAPDA, RNASEH2A, PNKD, PLA2G3, ATP2B2, ENGASE, NIT2, CPD, MST1, USP1, PSMA7,
ATP2A3, DDX39B, MTMR9, PTP4A2, PON3, PLAAT2, PDE4D, CHD5, VPS4B, RAB34, DHX30, RGN, PEX6, ATRX, SETMAR, KIF25, GZMH, AKR7A2, KIF18A, PHLPP2, PLA1A, GDPD4, AZGP1, ABHD2, BRIP1,
KATNB1, CHD4, ARL1, PPP2CB, ABCF2, CASP7, KIF7, SRPRA, MYO16, HFM1, ABCB11, GNA12, DIS3L2, DCTPP1, EXOG, ATP1B3, ATP13A5, ADAM19, ARG2, MYH14, HELZ2, GOLT1B, ADAM20, UCHL5, SPAG1,
LIPM, AMZ2, SMC3, KIF11, ENDOV, ABHD17A, SMPDL3A, ATP10A, GCA, TREX1, CASP6, RFC3, MMP1, STS, DNAH6, USP3, PTP4A1, KLK8, RRAGD, IDE, MTG2, PROCA1, PLPP1, DUSP22, RAP1GAP,
ENPP6, INPP5A, JOSD2, NDST4, CLPP, SCPEP1, MT-ATP6, SPPL3, CAPN2, CPXM1, F5, KIF22, POLG, TMPRSS9, POP4, TMPRSS11A, LTA4H, ARHGAP5, USP7, HMCES, ABCC6, RAB11B, RAB8A, KIF3A, KIF5A,
PPME1, ATP8B2, HAGH, PARG, CGNL1, CFB, PLD3, OGG1, PPEF1, SIN3B, PPM1E, PTPN7, TUBE1, CPA3, SGSH, SULF1, OTUD3, TOR1A, LIPF, ATP6V1D, MYO5B, RCE1, DNPEP, SAMHD1, MAN2B1,
RFC2, USP17L2, ADARB1, CELA2A, MTHFD1L, XPNPEP1, KYNU, USP50, NUDT1, PLCD4, ABCG1, MMP25, MPPED1, UCHL3, MMAA, ADAD1, BDKRB2, RHBDD2, CHIT1, MTMR6, RAB19, LIPA, GNAI3, KIFC1, ADAMTS10,
CPO, KLK9, DUSP26, ENTPD4, DIRAS1, TNNT3, ECE2, MTMR11, PDE6A, PPP4R1, PPP2R2A, DDX25, RRAS2, ADAMTS20, ZMPSTE24, TUBAL3, APOBEC3G, PPEF2, CPE, NUDT21, PRSS54, USP21, FIGNL1, SEPTIN5, USP17L17,
PRSS2, HGF, DHX16, XRCC5, CNDP1, ABCA6, ADAM28, GCH1, HINT1, ARL8A, DUSP6, TRAPPC12, GTF2H1, SERHL2, CAD, RALA, LAP3, TUBA3E, MTMR7, MMP27, NT5C3A, TRABD2B, PON2, NUDT4, RAD54L,
ACOT4, PPP2R5D, DDHD2, GSPT2, PROC, SMARCA2, PTPDC1, ARSA, PIF1, CDKN3, PDE3B, P4HB, DPYS, KIF3C, MX2, RAB3B, RAB39B, DIS3, POR, MAN2A1, PLA2G6, CFTR, RAD9A, INPP1, MTA2,
RAB6A, PPA2, ACAD10, PRCP, EPHX4, H6PD, DDX55, LONRF3, TDG, HTRA1, ADAMTS9, USP17L7, PIP4P1, PPP1R3D, DLGAP5, RNASEK, EIF4A1, PTPRA, RHBDL1, TUBB4A, ARF4, RNF112, PXDNL, USP16, FBP1,
PTRH2, TMPRSS12, RBBP9, DYNLRB1, PDE6C, KLK3, GBE1, PGAM4, TIMM50, ASPG, ABCB7, ALKBH2, FEN1, PDE1B, ACTC1, CASP14, DHX58, CHD8, DNAI1, ADAMTSL1, IDI1, ENTPD1, CTSF, GLB1L, YBEY,
ACHE, APOBEC3F, PGAP1, GNGT1, CAPN3, POP7, CYLD, OMA1, UBLCP1, KIF18B, PSMB8, KIF17, ASCC3, KIF21B, MYH6, ENPP2, ADPRHL1, ADAMTS2, DTD2, ALPI, ARL8B, PLD4, PTPRD, RNASE6, SPAST,
PAPPA, KLK1, AZU1, MAP2K1, CFI, CTSB, CLC, GLB1L2, ADAMTS4, TLL1, OVGP1, PRSS50, DUSP18, SENP5, ATP5MF, CTSA, FAH, HDHD3, PLPPR5, PIGU, DPYSL5, OPA1, RAB24, DCLRE1A, ATP1A4,
MOV10, CLCA4, KLC4, ABCG5, RAB17, PPM1H, RAB6C, ADAM23, USP17L8, EHD2, RAB2B, RAD54L2, RPP38, MDP1, F7, ABCB4, PLBD2, ATAD1, HABP2, AEN, GNA11, RAB12, PSMA4, ADAMTS5, ARSF,
APEX2, KIF2B, NLGN4X, HELLS, PPM1N, ACOT12, PHKB, ABHD5, USP49, BTD, ABHD11, AGO1, PGLS, PSMC2, CPA5, PLB1, SPPL2A, HEXD, ASAH1, APLF, GZMM, LARS2, TDRD12, LHPP, SRCAP,
TPP1, RNASET2, PMS1, CHD1L, PLCG1, HTRA4, TPTE, MCM2, PDE7A, EPHX1, TAF2, BACE1, SEPTIN9, MMP2, FAAH, PSMB3, LVRN, PLA2G4A, SUPV3L1, ABCC8, PMPCB, HDAC7, HSPA6, PADI2, PDE10A,
NLGN4Y, USP17L12, PNLIPRP1, SKIC2, HEXA, THEM4, DARS1, GDE1, ATP6V1F, ATP11B, USP14, CAPN9, MBTPS2, ADAR, DYNC1LI1, PTPRN, PSMA3, MINPP1, AGBL5, RAB40B, ENDOU, GLB1L3, NKIRAS2, ADA, GGT6,
HM13, AMZ1, INTS11, PRSS1, PDE6D, PLA2G4D, HDDC3, MSH6, UNG, METAP2, PHEX, NUDT9, USP36, TOR1B, MYSM1, PMS2, GMPS, ABCA7, RASD1, USP19, USP35, HMGA2, RHOU, RAB1A, MRE11,
EDEM3, MPG, APOBEC3B, RAC3, ENTPD6, IMMP2L, MCM3, ATP2C1, KIF5B, TATDN3, DAGLB, ABCB6, NKIRAS1, PNPLA7, STAMBPL1, MFN1, ALOX12, ATP2B4, GNAT1, CTSV, EXOSC3, ATP5F1B, CES4A, RAC2, HINT2,
PICK1, SPPL2C, HSP90AA1, PPP5C, ARG1, ADAMTS3, MYH4, PPM1B, MYO10, USP17L10, PFKFB1, STYXL2, TEFM, RPP21, BRMS1L, SMPD4, GALC, CPA1, PAN2, USP17L3, ERCC1, ENTPD3, RNPEP, GIMAP7, MFN2,
ADAM18, DUSP3, EYA4, PTPRM, MYO1F, NUDT13, ATF7IP, PPM1K, MTMR2, TMPRSS7, GFM1, ZC3H12B, SBF2, MYO1D, MYH7B, SIN3A, DDX24, ABCC3, PLPP6, MT-ATP8, DESI2, CASP12, RIGI, CASP9, ABCF3,
NEU1, MEST, PCSK9, GTPBP4, EFTUD2, PAFAH1B3, GNA14, DUSP5, BKGD, IMMP1L, SWSAP1, PDE5A, METAP1D, CASP1, MYH7, ZFYVE9, PRSS16, PPM1L, SPACA3, CAPN6, ATP5F1E, OVCA2, MASP2, VPS4A, PSMA8,
PON1, PLA2G2D, IFIH1, CRBN, RHBDD1, TUBB8, MALT1, BPHL, ACYP1, RNASE7, MBLAC1, MMP15, LOC81691, HGFAC, PTPN18, XRN1, ADAM32, PLCL1, TPSAB1, RECQL4, ATP6V1G1, CTSH, USP29, KLB, DDX47,
MYO7A, PSMA6, CELA3B, AGBL2, ENPP3, DNASE1L1, DNAH9, APOBEC3H, ABCG2, PSMC1, G3BP1, ADAM30, DHX35, GLS, MSH3, DXO, NUDT15, KIF23, RAB40AL, PSMB9, ATP6V0E1, ENOPH1, AGTPBP1, DUSP9, ENDOG,
CTBS, PDE1A, ARFRP1, DCTN1, LYPLA1, FASN, PLAAT4, ATP6V0C, AGMAT, PTPN11, ATXN3L, USP17L21, PLA2G4F, PTPN4, ADAMTS14, PSMB2, PTPN9, LONP2, HDAC6, USP33, CTSO, MACF1, PLCB1, PNPLA3, RND1,
GANAB, ATAD2, CPSF3, PTRHD1, PFKFB2, PLPP2, TAP1, RAB28, BBS4, OTUD6B, DDX19A, IDUA, EXD2, ATP5PO, CAPN13, PEF1, ABHD1, PTPN3, DPP7, MYO1A, C3AR1, GGT5, NIT1, ADAMTS6, POLD1,
DNM2, DDX21, SPCS1, GNA13, PLD1, RIT2, PDXP, PLCE1, PPP1CC, NCSTN, RUVBL1, GNAZ, ATP8A2, ATP1A2, PLCZ1, SHH, RHOB, OTUD4, SMARCA5, DDX27, RRAGC, ADAM22, ADAMTSL4, SIRT1, ABCC12,
ASRGL1, PRSS53, APTX, ATP7A, MRPL46, AADACL2, PRSS37, PGAM1, NAV2, ASPA, PLCB4, ERN2, RHOT2, RAB14, PPP3R1, PLAU, SND1, SBF1, DUSP19, CCNO, ARSI, USP45, DUSP11, MTMR10, GZMA,
ITPA, MMP12, SEPTIN4, RAB13, RAB22A, TNFAIP3, GSPT1, PTPN14, TUBA4A, GPCPD1, NEIL2, KATNAL2, STYX, GEN1, CPZ, PSEN2, NLGN3, RSF1, KIF9, PSMB6, APEX1, ACOT8, GZMK, PIKFYVE, PARK7,
ADAMTS18, MIPEP, PDE2A, PRSS36, SALL1, RNASE11, ATP6V0E2, HDAC5, DDX50, PPP6C, LYG1, RAD1, USP42, LONP1, PADI4, MMP17, TMPRSS2, INPP5J, DCP1B, DUSP14, TAPBP, COPS5, RRAGB, PCSK2, NUDT16,
RAB3D, TUBB3, PPP3CB, ITPK1, DDX11, BACE2, OTUB2, EME1, ATP6V1G2, SGPP2, PSMC5, ERCC8, DOLPP1, RAB5C, USP54, KIF26B, DCLRE1C, KIF2A, PPM1F, ALPG, PAFAH2, DPYSL2, APOBEC2, RABL3, MMP13,
MYO1C, DDX56, SACM1L, CDK7, MACROD2, TRHDE, ATP6AP1, DYNLL1, ATIC, CAPNS2, MLH1, CYCS, CLTRN, ABCD3, NEIL1, AICDA, NGLY1, KLK2, MACROD1, BST1, GNA15, ADAM2, FBH1, DQX1, ARSL,
THTPA, KLK7, MMP7, NACC2, CCR1, DDX1, BTAF1, MASP1, EEFSEC, CASP8, BAP1, PPP3CA, RAC1, LPL, USP32, CCR5, TMPPE, DNAH5, SPAM1, KLK15, DDX19B, DHX57, PNPLA8, CAPNS1, PRUNE2,
AGA, GNAI2, PNKP, PRSS3, CAPN15, ATP6V1H, ABCA1, RAB4A, CTDSP1, KIF26A, RAB43, TBCC, DPP4, DHX9, SGPP1, EME2, DROSHA, RHOJ, GBP2, MTHFD2, SRI, PARN, LOC100653061, INPP5K, MSH5,
RAB9B, RAB10, PIGL, LYZ, USP8, ACOT1, CPA2, EXOSC2, CASP2, ACP5, GNL3L, AADACL4, NEU4, NUDT7, STARD9, ADAM21, NT5DC4, PGLYRP1, TOR3A, DDAH2, CCL5, PTPRG, HELB, ACP6, IFT22,
SYNJ1, ABCC1, DHX34, USP17L13, PEPD, FAHD1, HIBCH, NT5C, STYXL1, MYL6, PTPRJ, GNG5, PNPLA4, RND3, LCT, SIRT2, SERAC1, PEX1, PCSK7, ATP1A1, FIG4, DICER1, KIFC2, NDEL1, EEF1A2,
MTHFD2L, TMPRSS11E, CDC25A, APH1B, AGAP3, NUDT16L1, PLBD1, DHX15, DDX10, GBP6, TRMO, SMARCA1, OVCH1, FHIT, PTPN23, INPP4B, ABCA8, EIF4A2, TPP2, PSMB7, USP20, ATP5F1C, ATP10B, AFG3L2, DUSP2,
NEU2, ADAMTS1, RFC1, USP37, LONRF1, MCM9, AGO2, PGLYRP3, KIFC3, MRPL58, ATP10D, LYZL6, HTRA3, TUBB2A, PLAT, MSH2, TMPRSS13, TYSND1, PLCB3, DDX41, RAB36, SUDS3, GBP4, MMP20, DYNC1I2,
ATP9A, RAB5B, HAGHL, PTPN5, SPPL2B, ATP1A3, NUGGC, F9, ABCB9, PDE8B, RABL2A, SIRT5, EXD3, LGALS13, PSMC6, KIF1C, LYG2, PLA2G12B, PADI6, PPP4C, MGLL, LTF, GNG3, NAPEPLD, SMARCAD1,
OPLAH, G6PC3, KIF12, CELA1, DYNC1LI2, AMY2A

Link: http://amigo.geneontology.org/amigo/term/GO:0016787
